Organism: Homo sapiens
Source: Harmonizome dataset GO Biological Process Annotations 2025
Set type: biological process
Association: gene-biological process associations from curated gene annotations
Measurement: association by literature curation

Genes (7):
AP3D1, AP3S2, AP3S1, AP3B2, AP3B1, AP3M2, AP3M1

Gene list: clathrin-coated vesicle cargo loading, AP-3-mediated
Link: http://amigo.geneontology.org/amigo/term/GO:0035654
